# trichorhinophalangeal syndrome type I

Organism: Rattus norvegicus
Source: Alliance of Genome Resources disease annotations
Evidence codes: IEA electronic annotation

A syndrome that is characterized by short stature, sparse hair, a bulbous nasal tip and cone-shaped epiphyses (the growing ends of bones), as well as severe generalized shortening of all finger and toe bones (brachydactyly).

Associated genes (1):
- Trps1 (transcriptional repressor GATA binding 1): implicated via orthology, IEA based on TRPS1 (Hsa), Trps1 (Mmu)

Identifier: DOID:14743
Synonyms: Giedion syndrome; Sugio-Kajii syndrome; trichorhinophalangeal (TRP) syndrome 1; trichorhinophalangeal dysplasia 1; trichorhinophalangeal dysplasia type I; trichorhinophalangeal syndrome type 1
Parent terms: is a autosomal dominant disease; is a hair disease; is a Trichorhinophalangeal Syndrome
